# Erythrodontia

Organism: Homo sapiens
Source: Human Phenotype Ontology gene annotations

Reddish, brown opalescent discoloration of teeth in normal light.

Genes with this phenotype in their diseases (3):
- UROD (uroporphyrinogen decarboxylase): Hepatoerythropoietic porphyria (ORPHA:95159, frequent)
- UROS (uroporphyrinogen III synthase): congenital erythropoietic porphyria (OMIM:263700, 20/20); Congenital erythropoietic porphyria (ORPHA:79277, frequent)
- GATA1 (GATA binding protein 1): Congenital erythropoietic porphyria (ORPHA:79277, frequent)

Genes in whose patients this phenotype was looked for and not seen (1):
- FEM1B (fem-1 homolog B): neurodevelopmental disorder with behavioral, ear, and skeletal abnormalities (OMIM:621263, 0/5)

Identifier: HP:0030756
Synonyms: Red teeth
Parent terms: is a Abnormality of dental color
